Factor: lin-9 (Protein lin-9)
Organism: Caenorhabditis elegans
Source: GTRD 18.06 (part 1 of 2)
Method: at least one ChIP-seq meta-cluster of the factor in the promoter, -1000 to +100 bp from the transcription start site

Bound genes (3683):
spat-2, rcq-5, C01H6.10, ZK1098.2, C34C12.12, F22B3.19, dnj-10, C16A3.14, upp-1, sdc-3, Y38F2AR.12, C18D11.3, B0041.5, snx-3, dcaf-1, nspg-9, eri-7, tent-5, 21ur-3045, pak-2, M106.6, hrpu-2, Y38E10A.31, 21ur-13616, sec-5,
Y74C9A.6, T06D8.9, F08G12.5, ears-2, puf-12, vha-14, F32D8.14, eef-2, C24G6.12, mex-1, C34B7.1, mir-5595, C49H3.15, Y37A1B.336, F25D7.9, R11A5.6, com-1, gdh-1, sgo-1, rrf-3, ceh-39, Y32H12A.8, acy-1, F25H9.7, C26H9A.3,
arp-11, Y71H2AM.6, C53A5.13, aakb-2, T28F2.2, F15A4.2, C24F3.7, nubp-1, cept-2, Y92H12BR.4, calf-1, C07H6.9, cyn-7, algn-6, F08B6.6, srg-53, DY3.8, rpa-2, swsn-4, 21ur-7809, prom-1, scc-2, vab-1, lgg-3, plp-1,
21ur-11168, mrpl-40, mdt-1.2, romo-1, Y54G11A.18, cfim-2, cmd-1, Y24D9A.10, kel-3, dock-11, rpl-32, dph-3, rps-4, Y37A1B.333, cisd-3.2, cls-2, spig-16, Y69A2AR.28, twk-2, zhp-2, cox-14, sec-22, Y53F4B.47, linc-60, mrps-15,
K09H9.5, dnj-15, Y94H6A.3, ZK1236.5, F26H11.4, eef-1A.1, pgk-1, 21ur-11462, dhhc-7, ubr-5, F10D7.5, grld-1, spe-48, cogc-6, taf-10, spr-1, tba-2, H13N06.9, pycr-4, trm-1, T09B4.2, efr-3, eri-12, rpl-7, mxl-2,
ZK637.6, cdk-8, mir-2213, lelo-4, W08E3.4, pid-3, F28F8.9, mcm-6, C50E3.5, 21ur-11982, snx-13, F38G1.5, lsy-2, clp-2, 21ur-13410, F46E10.15, 21ur-15058, Y55F3BR.t1, glb-14, suf-1, Y81G3A.1, lsm-5, pola-1, C34E10.10, R09B3.6,
T04C12.24, cyk-3, par-5, H03A11.12, rpl-12, 21ur-3255, T26G10.1, yju-2, Y50D4C.8, F31D4.11, vps-72, mfsd-13.1, Y39B6A.3, dhs-13, 21ur-1697, gut-2, C05D2.16, rps-3A, Y59C2A.3, elo-1, C18B12.9, ahsa-1, tofu-6, 21ur-12756, prp-21,
erfa-1, sec-3, B0412.7, F59D12.13, F37D6.3, nduv-2, D2005.4, C42D4.18, K03H1.7, tdpt-1, nstp-5, C15C8.5, Y49G5B.5, sas-6, 21ur-12557, Y47H9C.8, 21ur-12798, Y41C4A.30, rheb-1, nduf-9, F21D5.7, F36A2.7, mekk-3, prp-31, mel-28,
C30E1.9, cyn-3, arle-14, D1037.1, his-24, R04F11.5, vha-8, vps-51, ccz-1, snr-1, dli-1, rpt-4, pisy-1, Y37D8A.28, hsd-2, rnf-121, nasp-1, K07E8.13, gcy-28, ubql-1, Y51H4A.19, R148.3, fem-3, C37A5.7, F58A4.6,
F53B3.10, emb-4, C08F8.9, unc-45, eri-6, Y39B6A.43, 21ur-13476, F30F8.1, aly-2, cyk-7, ech-2, let-391, F09E5.9, C56C10.15, blos-4, W06B11.7, clu-1, apc-11, ctf-4, Y37E11B.6, F25H2.4, lin-36, ZC8.6, cyn-12, urm-1,
mrrf-1, linc-153, npp-3, F22E5.21, W10C8.12, 21ur-8641, lin-49, dpff-1, rps-26, eea-1, rpl-10L, Y53F4B.54, drap-1, R107.5, gtsf-1, pstk-1, sup-46, T25G3.3, T07D3.12, tsn-1, enu-3.3, epg-5, K05G3.6, did-2, tmed-4,
him-17, ttc-5, Y67D8C.23, sws-1, rfl-1, sac-2, snr-6, cox-4, dkc-1, R07E5.7, 21ur-248, F10E9.5, pri-2, ceh-62, daao-1, K02A11.11, 21ur-15024, 21ur-14724, hrpf-1, trcs-1, ZK546.2, C03C10.7, B0250.5, F23D12.9, 21ur-11291,
C08B6.8, rfc-2, phb-2, sod-1, hst-2, ppm-1.A, eri-3, picd-1, enpl-1, vig-1, C18F10.7, wip-1, nlp-4, F44B9.11, mlcd-1, 21ur-5343, dyf-1, ubc-20, cwf-19L2, Y39A3CL.4, ZK994.t2, srx-93, nola-3, M04B2.11, Y48G10A.1,
21ur-12499, sftb-2, F09G2.2, cit-1.1, F55D12.1, Y54G2A.12, F57B10.17, Y48A6C.6, Y106G6D.5, D1065.6, C56G7.t1, pro-2, hel-1, rsr-2, B0491.t2, fau-1, polq-1, gldi-8, col-38, F42G8.16, H30A04.8, anat-1, Y47H9C.18, pbs-1, F19B2.12,
21ur-3824, fipr-17, ile-2, 21ur-13979, anr-17, dohh-1, imb-2, Y41E3.460, vps-50, zhit-1, unc-40, let-711, mrpl-36, R07E5.17, C35D10.18, mig-5, dld-1, 21ur-2559, immp-1, Y105E8A.20, phb-1, reps-1, rpl-11.2, prp-6, pde-12,
popl-1, smo-1, thoc-3, C29E4.15, phip-1, chat-1, F43H9.3, sod-2, rpn-3, F39G3.3, Y49F6B.8, vps-35, B0205.8, wht-7, C37H5.5, rbm-42, D1065.7, cebp-2, eif-2Bbeta, prp-17, syp-3, 21ur-12753, vha-19, C09H10.20, hrpk-1,
rpl-41.1, fbxc-19, D1046.t1, R08C7.17, ero-1, F38E1.6, Y57E12AL.1, fbxa-218, lin-7, 21ur-11565, 21ur-5528, C16H3.t1, rhgf-3, uad-2, ift-139, W05G11.2, tyms-1, F02E9.1, rpl-39, F09E5.3, cope-1, pig-1, Y87G2A.18, F52C12.2, Y37E3.21,
rpl-10a, cyn-8, lotr-1, hpo-9, rde-10, 21ur-7521, pde-2, C29E4.13, 21ur-10089, nse-1, usp-5, M18.6, F23C8.8, T04F8.2, B0462.1, F54D5.19, arf-6, F07H5.5, Y106G6G.2, hsp-16.2, F35D11.4, F28F8.7, exoc-8, fbxl-2, clec-104,
set-1, rde-2, ccar-1, ran-5, rbmx-2, rsp-2, prel-3, hil-2, hpo-8, cpna-3, T21B10.4, F25G6.9, Y66D12A.30, sqd-1, rps-7, cyk-4, sftb-1, T15B7.15, orc-1, penr-1, hsp-60, Y69A2AR.18, eef-1B.1, pptr-1, 21ur-4571,
C08D8.3, gpa-17, perm-3, lipt-1, cdc-6, fbxa-24, klp-10, tol-1, dao-5, Y50E8A.8, bckd-1A, C55B7.11, Y77E11A.7, 21ur-9409, sqv-6, nrde-3, C16H3.6, ssup-72, pif-1, eif-3.E, mrpl-11, 21ur-9333, T22C1.5, F54D10.5, nanp-1,
san-1, atp-2, VW02B12L.2, str-48, T24H10.4, hcp-4, Y54G2A.40, sam-4, let-418, hrpr-1, gars-1, F35G2.3, F56G4.6, gst-43, hyl-1, F35G12.7, hsp-6, Y55F3BR.1, T27F6.6, abhd-11.2, ubxn-3, gob-1, sld-2, pqn-51, swd-2.2,
Y53H1C.3, unc-112, npp-13, unc-50, thoc-7, gpap-1, F37A8.1, Y54G9A.5, enu-3.1, linc-76, nprt-1, ech-5, ins-39, rnp-2, pqn-41, plk-1, mbf-1, C14A11.9, fbxa-26, cox-10, T27E9.2, 21ur-2558, rpn-11, 21ur-7093, eor-1,
nit-1, nobh-1, tra-1, sri-5, Y45G12B.2, ZK484.6, cpsf-1, cpn-3, F54C9.14, jhdm-1, T10D4.6, ZK945.13, rpl-36A, ZK370.11, Y110A2AR.1, M117.12, Y4C6B.7, mcm-7, ugt-64, taf-11.3, unc-69, pigb-1, C06A6.2, let-630, let-92,
atf-4, F36H1.13, msh-5, B0546.4, Y52B11A.3, F40F12.9, fbxc-44, mrpl-38, F10E9.7, R01B10.2, dpf-3, C09E7.4, lit-1, R07H5.12, C35D6.11, bet-1, 21ur-10291, T01B7.5, Y37B11A.8, T24B8.12, sel-1, set-26, lin-53, W04B5.3, ZK632.10,
C09B7.8, npp-1, F43E2.1, tam-1, Y54G9A.7, dvc-1, rpl-8, Y32B12B.2, klp-7, Y4C6B.99, nsph-1.2, sec-61.A, 21ur-9904, ctns-1, let-716, nxf-1, rack-1, mtrf-1L, bath-42, ints-9, memb-2, K07D4.2, Y53C12B.1, chd-3, T19H12.2,
ZK1248.15, C01G8.10, F09E5.18, T10E9.8, mus-81, taf-6.1, ndc-80, txdc-15, R05D3.3, 21ur-10581, prmt-1, K07A1.13, ndk-1, C09H10.5, ZK643.2, R148.4, K07D4.1, AH10.2, F18A1.7, F25D1.11, nspc-17, rpl-35, K04C2.8, sike-1, dyf-3,
mes-2, ndab-2, Y50E8A.12, mics-1, ZK512.2, F44E7.4, skpt-1, dnj-1, pbs-4, egl-45, F08G2.14, oxy-5, dcap-2, F10C2.11, dnj-29, clpp-1, cdc-48.1, sup-36, Y18H1A.16, mrpl-35, cup-14, F12A10.8, slc-36.1, stip-1, ccf-1,
T05A6.10, smu-1, xpo-2, ints-5, spd-2, rpl-9, rpc-1, F48A11.4, abcf-3, slc-25A46, lsy-12, rps-14, npp-6, sluh-7, 21ur-12468, wshc-2, F09E5.8, rpl-4, Y57G11C.38, C24D10.47, ztf-7, C01F6.15, 21ur-12279, cdc-48.2, ndub-8,
F22D6.9, rde-3, jmjc-1, ubq-2, F41H10.4, R04E5.t4, anr-58, K08F9.4, C33A12.3, 21ur-15491, C29A12.1, K04F10.3, krr-1, K06A5.3, rbm-39, scpr-1, Y14H12B.1, dnj-11, nra-4, srpa-72, cpb-3, nuo-6, M01F1.9, mesp-1, sep-1,
tlf-1, tbx-8, R12C12.8, isy-1, Y65B4BR.10, C39E9.12, lin-28, T27A8.8, Y54E10BR.2, fbxa-39, 21ur-13183, Y111B2A.25, uso-1, micu-3, ztf-3, ran-1, phkb-1, ran-3, 21ur-12807, cpg-22, chch-3, pdp-1, 21ur-8195, ufd-3, Y39A3B.3,
21ur-3716, Y47D3A.1, F33H12.1, C16C10.4, clec-196, ulp-2, ssl-1, scyl-1, mlc-5, sir-2.1, smc-3, ZK829.7, toc-1, B0511.17, F32D8.5, his-68, Y69A2AR.1, gtbp-1, fbxc-33, T07A9.12, mrpl-19, tag-65, pes-5, Y49E10.34, F45B8.9,
W01D2.3, F42H10.6, F42H10.14, set-5, hmgs-1, K04G2.15, fbxc-39, atg-4.1, sur-2, vps-24, Y66D12A.16, C03A3.2, Y65A5A.t2, eif-3.B, W06A7.8, F56A8.3, iff-1, drh-1, F59B1.8, sop-2, znf-706, copa-1, copg-1, vps-37, ncbp-2,
eif-3.D, 21ur-5100, ddb-1, cert-1, R186.8, ife-3, hum-2, Y65B4BL.7, hcp-2, ttc-37, eif-1, 21ur-7825, K01A11.3, rpl-28, rps-20, ubc-7, F09E5.11, tiar-2, T07F8.4, C15C8.11, fbxb-58, acl-1, C04G6.6, ect-2, R04E5.t1,
col-72, sls-2.4, pold-1, C27F2.10, F59E12.14, rnh-2, vang-1, pph-4.1, F56B3.11, rcat-1, csn-2, lin-44, C01G12.12, npp-23, Y47D3B.14, F26E4.14, pcmd-1, trap-3, attf-6, dhod-1, hpo-40, fbxc-14, rps-2, hst-1, Y38E10A.24,
R02F2.4, mcm-2, apc-2, T04D3.t4, atp-3, T24C4.5, Y57G11C.1141, rpb-7, F39H11.1, tif-1A, mrpl-1, ints-2, C03H5.3, col-71, xrep-4, his-61, C04F5.9, sls-2.1, nol-10, tos-1, mtm-9, C34F6.7, mir-2218.1, Y37A1B.337, egl-17,
T27A1.1, tag-51, 21ur-11384, rpl-22, 21ur-5629, mafr-1, cogc-2, mct-6, pro-3, C18C4.17, prcc-1, C24D10.4, C55A6.7, catp-6, plc-4, rpl-14, smrd-1, F54G2.1, R05H11.1, tir-1, rps-18, gap-3, btb-4, Y71G12B.30, prp-40,
Y71F9AL.1, asg-2, W04A8.2, cku-80, cpsf-4, F58A4.2, ced-10, wdr-54, Y71A12B.30, F09G2.14, mrpl-37, thum-1, C14A6.6, acdh-3, gyf-1, T10E9.14, Y48G10A.2, num-1, syf-2, Y38A10A.10, F25D1.7, cct-7, snpn-1, B0041.8, rgr-1,
klp-16, C47G2.6, epg-4, phf-10, Y47G6A.13, col-101, cox-6B, ppm-2, ell-1, Y60A3A.11, serp-1.1, mys-4, cars-2, drr-2, W02H5.2, sel-10, rpl-29, nonu-1, rrp-1, smg-2, mir-4934, rps-6, anmt-1, hpr-9, C31E10.6,
stau-1, pop-1, rpac-40, let-858, F54G2.2, Y52B11A.19, dbd-14, nhr-78, tag-353, micu-1, klp-15, ulp-3, exos-3, snf-6, F54C9.12, C24G6.10, hcp-1, cmt-1, cwc-15, isw-1, B0491.t1, emc-2, dcap-1, Y37E3.22, F43G6.3,
eif-6, jmjd-1.2, sap-140, dus-2, Y37D8A.25, syp-1, ceh-100, bub-1, eaf-1, Y104H12D.2, ztf-18, nfi-1, H04D03.5, sqv-4, lin-9, Y62F5A.12, ZC477.3, tipn-1, cep-1, T19A6.1, R07H5.13, rnr-1, fkb-7, C55A6.1, cdc-7,
gex-4, F57A10.4, mtss-1, gei-6, ccm-3, mob-4, hcp-6, K01G5.11, nsun-4, chin-1, usp-48, nyn-1, W01D2.8, sel-5, Y51H7C.3, sucl-2, lig-1, 21ur-6245, sys-1, Y55F3AM.9, melo-2, ned-8, F56F11.4, kbp-5, W07E6.5,
C16A3.6, B0416.10, mdt-6, F11H8.6, sec-62, apb-1, F49E2.5, linc-18, tufm-1, rpl-35A, nemp-1, Y37E3.20, eef-1G, Y37E11B.16, let-754, lbp-4, npp-2, agef-1, ceh-89, rpb-12, W10C8.14, C24D10.6, emc-6, Y116A8C.50, mca-3,
hpo-12, hrpf-2, F58D5.t1, T06A10.107, 21ur-5517, hut-1, unc-103, rom-4, rpl-24, Y37D8A.2, fncm-1, gsy-1, ints-1, rif-1.1, dbt-1, adk-1, glh-2, panl-2, pot-1, mrps-24, F54H5.10, rpl-37.1, math-1, crh-2, aars-2,
pph-5, rpl-17, Y95D11A.t1, ints-11, W09C5.1, psf-2, mis-12, 21ur-5831, F37A4.2, natc-1, piga-1, Y54G9A.12, F29B9.11, Y41C4A.9, mlh-1, slrp-1, tag-281, try-5, gad-1, W02D3.4, gck-1, pbs-3, mrpl-2, cap-2, F49D11.12,
trap-4, K07C5.11, bir-2, nhx-8, fbxa-145, Y57E12AL.6, Y50D4A.4, Y48C3A.20, F11H8.8, ima-1, idh-2, rpb-6, rab-8, C09H10.11, rab-5, Y37B11A.3, F18A11.3, ssb-1, M01H9.3, vha-10, 21ur-6204, C54C6.9, rad-54.L, R53.11, memb-1,
F10G7.9, cec-5, cdl-1, ret-1, kbp-4, C34C12.8, Y66D12A.7, hpo-35, C42C1.12, nono-1, par-1, ima-3, Y46E12BL.2, 21ur-6454, bath-11, htz-1, gmeb-1, nyn-2, aka-1, AH9.7, W02F12.1, hsp-16.41, VF23B12L.1, pro-1, hus-1,
elof-1, cdk-2, mtch-1, F12F6.14, 21ur-14295, acin-1, Y41E3.7, F38E11.9, larp-1, F11A10.5, F52C6.12, fkb-2, F38B7.13, tsp-19, rpn-8, mau-2, gldi-1, F40H6.2, spt-16, C56C10.14, best-13, smg-1, D2092.12, Y4C6B.1, gcn-1,
clic-1, dkf-2, ima-2, T03A1.5, R12C12.6, 21ur-11138, 21ur-5124, nuaf-7, 21ur-14436, cogc-4, srz-81, spig-1, rpn-5, spr-2, glp-4, pab-2, rod-1, K09E3.2, srv-21, znf-207, B0432.10, F54H5.11, tfg-1, R04F11.2, erl-1,
F42A9.8, lrg-1, eif-1.A, swsn-1, lpd-9, skr-16, aipl-1, klp-13, ral-1, Y65B4A.2, skr-17, R01B10.7, mrps-28, mir-228, ctnb-1, lrpr-1, Y54G11A.2, eef-1A.2, B0393.12, F13H10.8, F43C11.6, ZK643.5, gtnt-2, kgb-1, pash-1,
WBGene00016041, W04A8.1, 21ur-6862, spgt-1, rbm-28, cpb-1, fnta-1, vps-26, F31B9.3, tag-322, F08H9.2, hrpa-1, ZK795.3, fubl-1, npp-19, prpf-4, knl-1, Y73B3A.23, cerk-1, jtr-1, mir-4936, Y69A2AR.41, mif-3, C46F11.4, B0205.9,
rsp-7, exos-8, mtcu-2, T09A5.15, W03F8.4, pdtf-1, zen-4, F40H6.6, Y41D4A.4, set-3, C48B6.10, lin-52, rfp-1, F20D12.10, Y39E4B.17, pfs-2, F46C5.9, rps-27A, rbm-3.1, abcf-2, cdk-11.2, F56A8.9, tufm-2, fbxa-184, fcd-2,
F02H6.4, coa-3, vha-16, F26E4.4, sas-4, luc-7L3, C24F3.2, Y39E4B.6, lin-15B, Y73F8A.1159, D1046.11, mrps-21, enu-3.2, ife-5, Y38E10A.30, Y76B12C.4, ethe-1, F54D5.5, mib-1, dcaf-13, chd-1, crt-1, ZC581.14, nsun-5, glr-6,
nhr-66, F55A11.1, H05L14.2, 21ur-11064, cas-1, fbxa-42, sre-18, cdk-9, gex-2, Y75B8A.39, T23G5.3, dlst-1, dnj-28, gly-9, Y22D7AL.10, C18D4.6, hgrs-1, exos-2, cra-1, B0457.17, mir-5549, E02D9.1, Y57A10A.3, F27C1.17, mtpn-1,
pqn-27, suds-3, mes-4, C46A5.6, C34G6.12, C25A1.16, snb-1, JC8.7, T14B4.3, T24B8.3, scc-3, egrh-2, Y75B8A.7, rpb-4, attf-2, dhs-2, imb-3, F31E3.10, K04C2.2, lst-4, nars-1, cey-4, pals-27, ubxn-6, his-62,
pdhk-2, R11D1.2, mes-6, VF15C11L.2, K07A1.10, rpn-6.2, ruvb-1, mog-4, F34D10.3, ska-1, B0336.14, pipp-4P, T24H10.1, F44E5.7, orc-5, Y41E3.459, F40B5.2, F54C9.16, tbc-14, vrp-1, Y41C4A.23, ppcd-1, nhx-5, C16C4.18, natb-1,
nefr-1, F44E5.10, Y39B6A.74, let-49, nmt-1, rpl-37A, C47E8.4, ung-1, mnat-1, arp-1, W08F4.10, dlat-2, vab-10, sar-1, rike-1, F08B4.3, egg-5, hmg-12, maph-1.3, C10H11.11, cox-11, hda-6, rnp-8, linc-82, slc-25A32,
cdt-2, M28.13, fbxl-3, D1007.22, C06A1.9, sna-3, aspm-1, rpb-10, E01B7.2, ceh-83, ddx-46, rbm-5, C06A5.3, cyb-3, mir-8186.2, pqn-21, tmem-107, pus-1, ppm-1.G, aip-1, C25A1.1, C37H5.16, bath-38, 21ur-321, B0491.6,
rps-3, ostf-4, F27D4.4, hgap-2, eif-3.I, pals-22, F59C6.15, smr-1, mir-61, hsf-2, tbg-1, gln-5, sahd-1, zwl-1, txdc-9, bath-5, 21ur-6953, Y69A2AR.39, tin-9.2, Y59A8B.24, C26F1.3, dhs-11, haf-1, 21ur-13673, tsr-2,
fbxa-128, cic-1, F32B6.14, cars-1, nud-1, rpn-7, F37F2.2, inx-22, smu-2, C25A11.2, unc-34, Y39A1A.16, capg-1, lsd-1, efl-1, npp-14, Y38F2AL.6, Y39A1A.21, Y48A6B.3, ciao-2B, K01A11.8, kars-1, riok-2, ppfr-1, tbck-1,
rps-19, nas-36, 21ur-2674, Y52B11A.10, Y71H2AM.3, T23F11.10, Y75B12B.12, Y67H2A.10, gpd-1, ZK1307.8, T23F11.7, F31D4.10, F26G1.1, ctf-8, mrpl-45, pafo-1, tkt-1, 21ur-12052, tat-3, C15C8.4, W06B4.1, W03F9.1, rbx-1, C24A11.12, bir-1,
Y59A8B.12, sna-2, F27C1.2, bli-4, T19A5.13, Y44E3A.1, 21ur-8401, Y76A2B.8, klc-1, Y53C12A.3, C52E4.7, rde-8, rbd-1, 21ur-10432, T25B9.8, erfa-3, cfim-1, fld-1, mcm-5, wago-4, srd-4, C17H12.2, rbpl-1, fib-1, lpd-3,
gmps-1, 21ur-4895, fbxa-124, Y57A10A.14, snt-2, qars-1, hsp-4, golg-5, eif-2A, vps-25, vtip-1, C52E4.8, Y73B6A.14, rpoa-1, F58G1.2, stl-1, copd-1, K09G1.1, emb-27, mir-8205, R13A5.16, old-1, pygl-1, Y82E9BR.27, E01G4.7,
uaf-2, calu-2, ZC455.1, gmn-1, C07E3.9, T28F4.4, prp-19, Y48B6A.21, Y75B8A.18, rpsa-1, Y71H2AM.11, rad-8, rde-12, F38E11.10, eftu-2, Y48G1C.8, cye-1, cox-7C, Y39B6A.37, orc-4, vps-60, Y54G11A.17, F10E9.4, F13G3.6, cyn-15,
Y54H5A.5, T10B5.3, F20D12.12, E03H4.8, mai-2, mir-4938, abtm-1, eor-2, F59C6.19, ZK1248.19, gpa-9, pas-4, gphr-1, rpa-1, Y38A10A.8, evl-18, oac-36, dnsn-1, dxbp-1, ZK632.11, Y53F4B.11, imb-1, B0361.11, rplp-0, mboa-6,
dnj-7, gldr-2, ahcy-1, B0393.15, F43G6.16, snr-7, fubl-2, hlh-17, dsh-2, nfyc-1, hip-1, C30F12.2, Y105E8B.15, bath-36, Y39A3CL.3, rde-4, daf-41, sip-1, C14E2.11, mppb-1, ric-19, gex-3, F58F12.1, gskl-1, cdk-12,
rmh-2, F16B12.6, kin-4, rps-27, K02F3.2, F40D4.17, T07A9.15, F32A11.1, ugt-12, Y48A6C.4, cdc-25.1, C32B5.15, perm-5, lin-35, fbxa-141, nmad-1, WBGene00021577, ilkp-1, F44E2.9, ndab-1, C37A5.12, sec-24.1, uncp-18, R05G6.5, rpl-5,
cyn-1, C01B10.9, 21ur-13828, sco-1, Y54G9A.16, C27C12.4, Y39B6A.13, plrg-1, dnj-23, T28D9.13, C51F7.3, lmtr-5, pqbp-1.2, hmg-11, hil-4, usp-3, rab-18, pen-2, phac-1, misc-1, mask-1, tcer-1, C55A6.12, Y38F2AL.12, F25D7.11,
C08B11.13, dnj-12, fbxb-85, rmh-1, C02F5.10, tsp-12, C31H1.2, sftd-3, paa-1, T08D2.2, ntl-11, rab-7, ile-1, Y82E9BR.14, sym-3, lep-2, F25H8.2, F46B6.15, icd-1, tag-72, K10B2.4, snu-13, Y46G5A.6, M04F3.2, egg-3,
ppk-3, T12G3.10, F59A3.7, 21ur-14951, csn-1, K06H7.2, pbs-7, W09G10.t1, mir-2207, F54B11.5, ptpn-22, E02C12.12, sacm-1L, C36A4.4, C26D10.3, ZC434.8, crh-1, bltp-3B, fem-1, 21ur-10927, btb-9, F46E10.3, gld-3, K11D2.4, C17C3.22,
C05C10.7, rom-5, arx-6, R06F6.13, dnj-26, M01F1.4, F56D12.11, ostd-1, rtcb-1, K10B3.5, daf-18, nol-6, F59A6.11, F54C9.17, fmo-5, ZK1320.9, F47D12.9, gsp-2, csc-1, ech-4, gly-7, iffb-1, npp-24, npr-30, cox-5A,
B0025.7, Y39A3CL.7, uri-1, gbf-1, taap-1, chtl-1, str-225, Y47G6A.3, pptr-2, F39B2.13, tofu-2, C18A11.13, rpt-6, wah-1, cash-1, T08G2.6, cogc-8, F16B4.6, 21ur-12960, mat-1, fce-2, usp-4, wdr-5.3, rps-15, snfc-5,
mdt-9, cec-2, F56D5.4, lir-2, sop-3, F38B7.3, 21ur-3678, angl-1, C05C10.5, 21ur-4914, F19B6.1, use-1, Y45G5AM.4, Y71G12A.4, eas-1, emb-1, mus-101, pir-2, Y53F4B.19, odr-4, ruvb-2, cbp-1, syf-1, C36B1.16, 21ur-11043,
trpp-5, golg-2, ift-43, cus-2, mrpl-47, prp-8, rpl-36, dcr-1, ddp-1, frm-1, C52E4.14, Y40B1B.7, T22G5.3, ulp-5, C16H3.3, Y41D4B.4, ril-1, sec-61.B, rei-1, tost-1, F53F4.12, 21ur-10824, C05E11.3, sup-6, taf-12,
pcyt-2.1, sec-31, ndub-3, uggt-1, atm-1, C23G10.7, Y38E10A.t1, C08D8.6, rps-29, T22C1.12, abcf-1, C51F7.4, ekl-1, chmp-7, fbxb-88, imp-2, 21ur-6270, nos-3, rpl-15, F55G7.1, snpc-1.2, M163.19, Y53G8AR.6, C02B8.1, cosa-1
